Columnar Cell Change of the Breast
Homo sapiens, DisGeNET, all sources

UMLS: C1707444
Class: Neoplastic Process

Score below 0.1, mostly text-mined (82):
RHOC, EGFR, TGFB1, TNF, AKT1, ANXA4, AOX1, BIRC3, ATM, AXL, BAX, CCND1, BCL2, BRCA1, CA2, SLC25A20, RUNX3, CD34, CD44, CDX2, CEACAM5, ERBB2, EWSR1, FBN2, FCGRT,
GFER, GHR, GPC3, HNF4A, HOXD10, HSPG2, IFNG, IGF2, IL18, ITGA2B, KRAS, LGALS3, MAZ, MMP2, MMP9, NDUFA5, NOTCH1, NOTCH2, PCYT1A, ABCB1, PIK3CA, PPARG, PROX1, PTPRC, SRC,
SST, SSTR1, AURKA, TCF4, TGFBR2, TLR4, TP53, VDAC1, VEGFA, XDH, CXCR4, KMT2D, NCOA3, NCOA1, MAGI2, WDR1, SRA1, PDCD6IP, KIF20A, ABI2, AKR1A1, ARL6IP1, SMUG1, CD274, CDT1,
ACTRT1, DAB2IP, H19, MIR210, MIR29B1, MIR29B2, CERNA3
